# Foxa2 (forkhead box A2) (part 1 of 4)

Organism: Mus musculus
Source: UniBind robust binding sites
Method: ChIP-seq peaks with a well-placed motif match, within 1000 bases of a transcription start site; from most of the collection's experiments

Genes with a site, most supported first (9599):
Bcas3os2, Max, Ttc33, ENSMUSG00000087532, Psmf1, Pdik1l, Dhx37, Gm43752, ENSMUSG00000108207, Foxp2, Il4ra, Bet1l, Ric8a, Gm45785, Clpx, Vwa3b, Mpzl1, Cox20, ENSMUSG00000086350, Tmem259, ENSMUSG00000095615, Apof, Gm11963, ENSMUSG00000085772, Iba57,
ENSMUSG00000043993, Zfp395, Selenop, Marchf6, Deptor, Trib1, Tfap4, Cd47, Mir99ahg, Gm49961, Slc25a23, F2, Naaladl2, 4930577N17Rik, Gm43099, Trim14, Gm16731, Cald1, Zfp282, Copg1, Gm5112, Crebl2, Cln8, ENSMUSG00000110661, Septin7,
Eola1, Gm16151, Ngef, Neu2, Tmem183a, Gm28286, Psen2, Pcbd1, Pbld1, ENSMUSG00000111941, Lrp1, Per1, Bcas3, Hexim2, Apob, Aldh6a1, Lin52, Sel1l, Serpina11, Oxsm, Gm47794, Rnase4, Ang, Cyp2d26, Crb3,
Brd8, Kif20a, Fgf1, Dmxl1, Frat1, Mir6715, ENSMUSG00000109667, ENSMUSG00000082152, Gm13885, Taf4, 4921531C22Rik, Fgb, Sh3d19, Trmt13, Slc35d1, 2010109A12Rik, Ccni, Btbd8, Hnf1a, Aacs, Ap4m1, Mcm7, ENSMUSG00000087248, Met, Inmt,
ENSMUSG00000101655, Adipor2, Akt2, AW146154, Gm20449, Mical2, Maz, Tspan4, Rab20, ENSMUSG00000096957, Kxd1, Amfr, Gm15890, Kif9, Klhl18, Elk4, Prg4, Apoa2, ENSMUSG00000112082, Gm34983, Apon, Gm12265, Hbp1, Agmo, ENSMUSG00000086372,
Ttc7b, Nqo2, Gfod1, Zfp874b, Smim15, ENSMUSG00000102151, Dleu2, Sorbs3, Gm49417, Mbnl2, Anks3, Dnaaf8, Etv5, Ahsg, Plg, Yipf4, Arhgap12, Dsc2, Ndufs8, Macrod1, Gm50136, Klf9, Cpn1, Gm37851, Il1rn,
Upp2, ENSMUSG00000099470, Ndufaf1, Sqor, A930001A20Rik, Amy1, Necab1, C8b, Tmem243, Slc2a9, Albfm1, Rassf6, Slc26a1, Tbx3, 2210417A02Rik, ENSMUSG00000106692, Hibadh, Uroc1, C1rl, Sult2a8, Gm44744, Itgal, Klkb1, ENSMUSG00000097783, Vps26b,
Ncapd3, Mon1a, Wdr48, Gm2449, ENSMUSG00000079671, Clk1, Spp2, Eif2d, Cfhr1, Sec16b, Atf6, ENSMUSG00000053925, Gm37650, 4930545H06Rik, Gm47015, Dusp6, Mir5100, Ubb, ENSMUSG00000087120, Ubald2, Rptoros, Mafg, 4930404H11Rik, Gm34667, Akr1c14,
Adgrv1, Acox2, Sfmbt1, Fdft1, ENSMUSG00000115821, C9, Prlr, Cyp2d38-ps, Tymp, H2-T24, Cpeb3, Foxa2, Hnf4aos, Gm43098, Otud7b, Hsd3b8, Gm9678, Tstd3, Bach2os, E130102H24Rik, Klf3, Casd1, Fezf1, Pot1a, ENSMUSG00000060411,
Tmem140, Zfp212, Slc6a12, Hspbp1, Fbxo46, Cyp2a22, Cyp2a12, Abcc6, Coa4, Acsm3, Sephs2, Gm30931, Lsm6, Junb, Lcat, Bco2, Il18, Dixdc1, ENSMUSG00000111147, Lysmd2, Ss18l2, Gm28287, ENSMUSG00000103215, Rbbp5, 6030442K20Rik,
Gm38140, F13b, Prdx6, Fmo2, Cited2, Zbtb24, ENSMUSG00000112710, Arid5b, Chchd10, Igf1, Bltp3b, Nr2c1, Gm48867, Or10i1-ps1, Sec14l4, Mat2b, Gm12249, Gm44787, Bloodlinc, Abca8b, Cbll1, Gm29541, 9230116L04Rik, Serpina1b, Mir3073a,
Mir3073b, ENSMUSG00000114866, Gm47352, Gcnt2, Rpp14, Cdadc1, Vps13b, Gsdmd, Gm36738, Cyb5r3, Ubald1, Serpind1, Hgd, Lrrc58, Olig1, Gm49959, Pim1, Cbs, Marchf2, Slc29a1, Tgif1, Gm9320, Fam53c, Gramd2b, ENSMUSG00000118280,
Zfp91, Lpxn, Gm44505, Lipa, Marchf5, Rbp4, Vwa2, Gm37975, Gm13872, Pcmtd2, Ect2, 1700125G22Rik, Hspa4l, Platr4, ENSMUSG00000103641, Prcc, Ankrd13c, ENSMUSG00000086205, Dnajc25, ENSMUSG00000092345, Tnfrsf14, Ugt2b1, Sult1d1, 2900026A02Rik, Suds3,
Pop7, 9130604C24Rik, Slc46a3, Gm15411, Rny3, Anxa4, Klf15, ENSMUSG00000100219, Gm43912, 1600014C10Rik, Plekha4, Ppp1r15a, Saa4, Gm45222, Tmem219, ENSMUSG00000109029, Letm2, ENSMUSG00000043794, ENSMUSG00000084954, Txnl4b, Dhx38, Hsd17b2, Gm45747, Gm10715, Gm47318,
ENSMUSG00000111771, Rora, Gm47789, Cnnm3, Eef1b2, Ndufs1, Mir375, ENSMUSG00000095942, Clasp1, Colgalt2, Zbtb37, Gas5, Gm10522, Serinc1, Psap, Tcp11l2, Tmcc3, Cradd, Btg1, Tbc1d15, H2az2, Dhx40, Mrpl45, Igfbp4, ENSMUSG00000085548,
Gm18939, Ppp2r5e, Zfyve1, ENSMUSG00000113088, Akr1c12, ENSMUSG00000087173, Eci2, Smim13, Tut7, ENSMUSG00000114354, Zfp874a, Gm38307, Sec24c, ENSMUSG00000021846, Abhd4, Xpo7, Pla2g6, Gm19267, Abcd2, Prkdc, Mcm4, Kng1, Gm31583, Igfals, Wfikkn1,
Fkbp5, D17H6S53E, Gm20522, Adgrf5, Ccnd3, Fem1a, Zfp36l2, Tcf4, ENSMUSG00000089744, 2410080I02Rik, A1cf, Cyp2c39, Frat2, Oga, Otud1, Cutal, Cobll1, ENSMUSG00000082108, Kiz, Sox12, Ergic3, 6430550D23Rik, Gm14437, Cp, Maml3,
Rorc, Txnip, ENSMUSG00000088185, Gm43435, Clcc1, Gm43542, Lyn, Pnrc1, D630039A03Rik, Mir455, Ptprd, Capzb, Agbl5, Chic2, Cxcl1, Gbp10, Gbp11, ENSMUSG00000086047, Hectd4, Fam216a, Gpn3, Hmgb1, Gm43598, Asb4, Lncpint,
Gm44418, Slc41a3, Depp1, H4c16, Gm43969, Dpy19l3, Akt1s1, Tbc1d17, Mir707, Ldha, 1810008I18Rik, Chrdl2, Gm44777, Ing1, Hook2, ENSMUSG00000097812, Gm25346, Gm47233, Gm5370, Arih2, Nme6, ENSMUSG00000070282, Gask1a, Reps2, Gm37329,
Slc40a1, Slc39a10, Klf7, Cnppd1, Retreg2, C4bp, Nr5a2, Nek7, Alyref2, ENSMUSG00000094668, Coq8a, Epm2a, Hbs1l, Med23, ENSMUSG00000094824, Col18a1, ENSMUSG00000089451, Thg1l, Timd2, Sqstm1, Tnip1, Pemt, Usp22, Snord118, Gm12306,
Kdm6bos, Polr2a, Asgr2, Serpinf2, Nek8, Tlcd1, Aldoc, Slc13a2, Ggnbp2, ENSMUSG00000085972, Akap1, Rsad1, Eif1, Ezh1, ENSMUSG00000065767, 1810010H24Rik, Abca8a, Gprc5c, Prpsap1, Gm48633, Lpin1, Gm47705, Rpl21-ps3, Timm9, 2700049A03Rik,
ENSMUSG00000098709, Gm27528, Akr1c13, H2ac14-ps, ENSMUSG00000105238, H2bc14, Slc17a2, Serpinb9, Ppp1r3g, Ninj1, Gm48500, Fbp1, Ndufs6, Mrpl36, Arsk, Skic3, Jmy, Fcho2, Pxk, Nr1d2, Gm23946, Gm49310, Gm16573, Cog3, Klf5,
Fbxl3, Ropn1l, Gm49208, Gm27153, Mroh1, Plxnb2, Kif21a, 4833422M21Rik, Tns2, Mrtfb, Pdxdc1, Mpv17l, Nde1, Marf1, Kng2, Tnk2, Gm26769, Gm32624, 9530082P21Rik, Tedc2, Ciao3, Pglyrp2, Slc22a7, Rpl7l1, Hdgfl2,
Lpin2, Lrpprc, Svil, Gata6, Osbpl1a, Ttr, Gm16090, Proc, Rps14, Gm50119, Ccdc68, Smad7, Prdx5, Mpeg1, Gna14, Uhrf2, Cyp2c70, Pi4k2a, Usp6nl, ENSMUSG00000118578, ENSMUSG00000025783, Mllt10, Prrt1b, Rif1, Cd302,
Fign, Atf2, Ciao1, Tmem127, Zc3h6, Trp53inp2, Serinc3, 0610039K10Rik, Cables2, Zfhx4, Pik3ca, Efna1, Dram2, Cept1, Ahcyl1, Rwdd3, A530020G20Rik, Bcar3, Gm42822, Adh5, Ccne2, ENSMUSG00000086071, Il11ra1, Megf9, Pde4b,
Fyb2, Hectd3, Tie1, Rsrp1, Zbtb40, Fbxo6, Gm16188, ENSMUSG00000084807, Zbtb48, Gm43312, Ythdc1, Gm43420, Tnrc18, Aass, Luc7l2, Nt5c3, Gm29438, Paip2b, Add2, Mtmr14, Gm44124, Dusp16, Gpr19, 2810454H06Rik, Pik3c2g,
Tmem147, Tmem147os, Lsr, Fam187b, Gm44573, Myh14, Tsg101, Isg20, Tlnrd1, Bmal1, Ypel3, ENSMUSG00000055323, Nsmce4a, Or13s1-ps1, ENSMUSG00000110245, F7, Gm30692, Ido2, Psd3, Mrpl34, Zswim4, Cfap20, Hsf4, Gm17786, Slc36a4,
Rp9, Apoa5, Zfp949, Slco2a1, Cish, Hyal1, Slc38a3, Wdr45, Gm45208, Cul4b, Zfx, Prps1, Rtl9, Gm15261, Ncoa2, ENSMUSG00000101514, Phf3, Stk17b, Gm15375, Hes6, D2hgdh, ENSMUSG00000099669, Phlpp1, Gm20753, Mdm4,
Gm29257, Gm37799, Tor1aip1, Tor1aip2, Gm38169, Gm38293, Dusp10, 1700056E22Rik, Mtarc1, Gm37887, Ccdc28a, ENSMUSG00000096977, Arg1, ENSMUSG00000112758, ENSMUSG00000065870, Snord3a, Sesn1, Gprc6a, 4930543I11Rik, Ank3, Uqcc6, Polr3b, ENSMUSG00000097309, Nr1h4, Phlda1,
ENSMUSG00000112871, Gm23664, Spryd4, Tbrg4, Slu7, Ube2b, Gm12204, Gemin5, Zfp672, ENSMUSG00000087347, Psmb6, ENSMUSG00000055072, Aatf, Lhx1, Nfe2l1, Nbr1, Brca1, Rdm1, Cyth1, Cbx8, Reno1, ENSMUSG00000096349, AI463170, ENSMUSG00000112545, Entpd5,
Serpina1c, ENSMUSG00000114525, Dek, ENSMUSG00000114681, Grk6, Gm47603, Gm47585, Ptch1, Trappc13, Trim23, Shld3, Ankrd55, Gm24578, Gm32307, Gm47920, Ccdc66, Wnt5a, ENSMUSG00000115100, Naa30, Ndrg2, Zfhx2, Dcaf11, ENSMUSG00000053588, Psme1, Gulo,
Dock5, Zc3h13, 1700108F19Rik, Gpr180, Lifr, Tars1, Zhx1, Gm29394, Tmem71, Lrrc24, Rbfox2, Gm26329, Mpst, Tmprss6, 8430426J06Rik, Cyp2d40, Prickle1, Slc38a4, Tmt1a, Atp5mc2, Mir688, Fetub, Bcl6, Gm37419, ENSMUSG00000087605,
Nrros, Itgb5, Cfap91, Gm26019, Paxbp1, 4931406G06Rik, 1810053B23Rik, Fam234a, Gm49839, Gm15318, Slc37a1, ENSMUSG00000118642, Adgrf1, Man2a1, Ralbp1, ENSMUSG00000117335, Gm24492, Gm49970, Rnf125, Ercc3, Eif4ebp3, Mbd1, Ndufv1, Atl3, Slc22a27,
Dtx4, Fra10ac1, Cyp2c38, ENSMUSG00000114796, Blnk, Pdcd4, Habp2, Ehmt1, Cacfd1, Gm10801, Slc12a6, Knl1, Gm10762, Chchd5, Gm38455, Xrn2, Entpd6, Eif6, Gm16098, Lbp, Sys1, Ctsa, Neurl2, Gm11460, Rnf114,
Gm14321, Gmeb2, Uckl1os, Zbtb10, Zfp704, Pag1, ENSMUSG00000104092, Mbnl1, Trim2, Clk2, ENSMUSG00000106431, H2bc21, H2ac20, ENSMUSG00000084653, A630076J17Rik, Enpep, Mttp, Pkn2, Gm43646, ENSMUSG00000086103, Galt, Mup3, ENSMUSG00000085404, Orc1, Prpf38a,
Urod, ENSMUSG00000095676, Hivep3, Wasf2, Nr0b2, ENSMUSG00000092848, ENSMUSG00000093294, Cplane2, Agrn, Gm43852, Spon2, Mxd4, Lcorl, ENSMUSG00000105459, Gm43837, Ugt2b34, ENSMUSG00000088949, ENSMUSG00000106586, Ddx54, Rita1, Rcc1l, B230377A18Rik, Slc12a9, Mospd3, ENSMUSG00000105408,
Gpr146, Pdk4, Gm27018, ENSMUSG00000097669, Umad1, Tmem106b, 1700012C14Rik, Eif2ak3, Rmnd5a, Crbn, Gm44079, Apobec1, ENSMUSG00000107761, Gm26160, 2310001H17Rik, Atf7ip, Gm44140, Gm7457, Zfp444, Cic, Ceacam1, Samd4b, Zfp84, Zfp27, Mir7668,
ENSMUSG00000093153, Fcgrt, Klf13, Gm44668, Polg, ENSMUSG00000108599, Furin, Ramac, Lrrc51, Knop1, Iqck, Gm17136, Phkg2, Gm28198, Gm21974, Vkorc1, Sec23ip, Gm44672, Zranb1, Gm45532, Urah, Rnh1, Mob2, Rps23rg1, Gm15353,
Ubxn8, Dctn6, Ppp1r3b, Zfp868, Gm9725, Usp38, Gm26887, Smpd3, Ddx19b, Cotl1, Taf5l, Sipa1l2, Gm10722, Cdc37, Gm48478, Ttc36, ENSMUSG00000111669, BC050972, Cdc50a, Ctsh, ENSMUSG00000111666, Tusc2, Klhdc8b, Ccdc71, Fyco1,
Ikbkg, P2ry4, Pir, Rb1cc1, ENSMUSG00000090031, St18, Sgk3, Gm28095, Ptp4a1, Dst, Sema4c, Gm37506, Il1r1, Gm38070, Tpp2, Spats2l, Aox1, Stradb, Trak2, Wdr12, Plekhm3, Cps1, Bard1, Stk11ip, Acsl3,
Utp14b, Mff, ENSMUSG00000097564, Rab17, Ube2f, Asb1, Dsel, Rnu4atac, ENSMUSG00000107722, Ubxn4, Dars1, Gm28857, Ctse, Klhdc8a, Inava, Cfhr3, Cfhr4, Cfh, Shcbp1l, Rnasel, C230024C17Rik, A830008E24Rik, Xpr1, Gm38038, Gm37638,
Gm32569, Mpc2, Creg1, Nuf2, Dusp23, ENSMUSG00000102432, Drc8, H3f3a, H3f3aos, Hsd11b1, Camk1g, A330023F24Rik, Gm37027, Cr1l, Zbtb2, Sash1, Gm26674, Gm40604, Heca, Mtfr2, Vnn3, Gm48215, Zup1, Ccn6, Ccdc162,
Cep57l1, Prdm1, LOC100504180, Slc29a3, Eif4ebp2, Supv3l1, 4930507D05Rik, Gm7530, Pcnt, Pfkl, Trappc10, Apba3, Mrpl54, BC025920, Appl2, ENSMUSG00000112613, Syn3, Tmpo, Nedd1, Socs2, Tmtc2, Gm36283, ENSMUSG00000112796, Mdm2, Gns,
Os9, Mbd6, ENSMUSG00000092593, Stat6, Zbtb39, Baz2a, Suox, Rab5b, Pes1, Polm, Etaa1, ENSMUSG00000086468, ENSMUSG00000087474, Nudcd2, Hmmr, ENSMUSG00000045877, Gm12165, Gm12185, Tgtp1, Cnot6, Gm12195, G3bp1, Cnot8, ENSMUSG00000087249, Srebf1,
Trp53, Slc16a11, ENSMUSG00000084599, Ggt6, ENSMUSG00000082507, ENSMUSG00000095969, Dynll2, Prr15l, Psmd3, ENSMUSG00000085955, Becn1, Dhx8, Tmub2, Smarcd2, Snord104, ENSMUSG00000099630, Grb2, Wbp2, Sec14l1, Rptor, Chmp6, Bahcc1, Csnk1d, Mycn, ENSMUSG00000113283,
Gm17746, Rsad2, Atxn7l1, Gm47431, Gm527, Gm6316, Ppm1a, Tmed10, Rps6ka5, Serpina6, Serpina1d, Serpina1e, Syne3, Ccnk, Setd3, Slc25a47, Akt1, Zbtb42, Dync2i1, Gm30239, Trim27, Zscan26, Nkapl, H3c6, H2bc3,
H2ac5-ps, ENSMUSG00000106595, ENSMUSG00000114828, ENSMUSG00000114662, ENSMUSG00000114247, Gm47683, Kif13a, Omd, Spin1, B230219D22Rik, Lect2, Cetn3, ENSMUSG00000097793, Rasa1, Polk, Cert1, Gm48133, Ptcd2, Mrps27, Mast4, Ppwd1, Cenpk, Pde4d, ENSMUSG00000093072, Fhit,
Ptprg, Gm48857, Kcnk16, Kat6b, ENSMUSG00000114349, Itih3, Itih1, A930038B10Rik, Ghitm, Mat1a, Gm49189, Pip4p1, Mettl17, Dad1, Ajuba, Ift88, Elp3, Clu, Bmp1, Lpar6, Lmo7, 4930432J09Rik, Fbxo4, Ranbp3l, Retreg1,
Osr2, ENSMUSG00000115127, Klf10, Rad21, Ext1, Derl1, Rnf139, Gm49356, Ly6g2, Gm15945, Gfus, Puf60, Slc39a4, Ddx17, Sun2, Rangap1, Gm49502, Ndufa6, ENSMUSG00000116171, Brd1, Scaf11, Hdac7, ENSMUSG00000052414, Atf7, Hmox2,
Glyr1, Ubn1, Carhsp1, Tmem191, ENSMUSG00000087556, Klhl24, Mb21d2, Kalrn, Fam162a, Mix23, Nr1i2, 4932412D23Rik, Zbtb20, Gm15638, Tbc1d23, Pros1, Gbe1, Hunk, Son, ENSMUSG00000116846, Gm49725, Cldn14, Sft2d1, Gm49987, Zfp13,
Flywch1, Gm16275, Wdr24, Capn15, 1700022N22Rik, Atp6v0e, Anks1, ENSMUSG00000117007, Gm50245, Glo1, ENSMUSG00000118295, Brd4, Zfp101, Pfdn6, Wdr46, C4b, Msh5, Bag6, ENSMUSG00000089849, F630040K05Rik, Sult1c2, Clpp, Spast, Sos1, Gm19696,
Gm28676, Msh2, Cul2, Bambi, Mtpap, Mkx, ENSMUSG00000117356, Taf4b, Garem1, Dtna, Lims2, Ndufa2, Ik, ENSMUSG00000065145, Ap3s1, Atg12, Cep120, Gm50366, Lmnb1, Nedd4l, 1810055G02Rik, ENSMUSG00000024869, Gm16312, Nudt8, 4833408A19Rik,
Cdk2ap2, B4gat1, Gm50388, Atg2a, Slc22a26, Tmem216, Gm4952, Sgms1, Rrp12, Sfxn3, AA387883, Mxi1, Tcf7l2, Fhip2a, B230217O12Rik, Gfra1, ENSMUSG00000086430, Arl5b, Nsun6, Gm38257, ENSMUSG00000086340, Mir7655, Etl4, Acbd5, Pnpla7,
Mrpl41, Ndor1, Tmem203, F730016J06Rik, Tsc1, Med27, Mapkap1, ENSMUSG00000081496, Gm16523, Gm13580, Scrn3, Cirsr, Ube2e3, Btbd18, Gm10800, Depdc7, Dnajc24, ENSMUSG00000074981, Mpped2, Bbox1, ENSMUSG00000096764, Srp14, Oip5os1, Mfap1b, Wdr76,
Mfap1a, Bcl2l11, Ptpra, Tm9sf4, Pxmp4, Itch, Nfs1, Romo1, Zhx3, Wfdc3, Nfatc2, Tshz2, Pck1, Osbpl2, Rps21, Mir3091, Tpd52, Gm30667, ENSMUSG00000048106, Gm37652, Sec62, ENSMUSG00000097786, Sox2ot, Serpini1, Pdcd10,
Gm24185, Zfp687, ENSMUSG00000085956, Ca14, Gm15444, Bcl9, Rtca, Agl, Gm43568, Elovl6, Gm35986, Lmo4, Sh3glb1, Spata1, Gng5, Dnase2b, Uox, Usp33, Gm26456, Asph, Virma, Bach2, Akirin2, Gne, 5730488B01Rik,
1700055D18Rik, Zbtb5, Xpa, Lpar1, Inip, Mup19, Mup-ps16, Ambp, Gm12607, ENSMUSG00000085835, Cyp2j5, Dynlt5, Yipf1, Tut4, Kif2c, Atp6v0b, Ccdc30, Nfyc, Sf3a3, Zmym1, Bsdc1, Rcc1, Atp5if1, Dnajc8, Tent5b,
Pla2g2c, Ubxn10, Szrd1, ENSMUSG00000082140, Gm9768, Tprg1l, Ttc34, Slc35e2, Ttll10, Rsbn1l, A630072M18Rik, Abcb8, Cib4, Nop14, Grk4, Ablim2, 5033403H07Rik, Wdr19, Gm42729, Pds5a, N4bp2, Rbm47, Fryl, Scfd2, Sult1b1,
Mrpl1, Paqr3, ENSMUSG00000089809, Hsd17b11, Gm26692, ENSMUSG00000105421, ENSMUSG00000094377, ENSMUSG00000086849, Pxn, Rplp0, Taok3, Oas1a, Gm43571, Pptc7, Psmd9, Snrnp35, Mir7228, Hip1, Fis1, Spacdr, Ints1, Mafk, Mad1l1, Eif2ak1, Ccz1,
ENSMUSG00000093856, Gm15739, Stard13, ENSMUSG00000097321, Gm36503, Tspan12, Gm30270, Cped1, Impdh1, Mkln1, Mkln1os, Cnot4, Tbxas1, Ndufb2, Gm16272, Mir704, AI854703, Fam221a, Mturn, Gm28402, Ggct, Fkbp9, Vmn1r4, Fam13a, Smarcad1,
ENSMUSG00000108344, Atoh8, ENSMUSG00000072999, Tcf7l1, Mxd1, Rab43, Abtb1, Gm15612, ENSMUSG00000045095, Itpr1, Gm44101, Vgll4, Rassf4, Hnrnpf, ENSMUSG00000042087, Ccdc77, Plekhg6, Itfg2, Gm47861, Pde6h, Slco1a4, Stk38l, Nlrp12, Rps9, Kmt5c,
Zfp551, Fosb, Egln2, Yif1b, Alkbh6, Scn1b, Etfb, Etfbl, Ftl1, ENSMUSG00000110350, Sphk2, Rpl18, ENSMUSG00000087298, Gm37613, Ube3a, Tars3, Selenos, Gm45081, Gm44686, Stard5, Gm45838, Mesd, Gm49493, Kctd14, Inppl1,
Mrpl17, ENSMUSG00000101755, Copb1, Tmc7, Eef2k, Mapk3, Mvp, Hsd3b7, Tial1, Fam53b, ENSMUSG00000110282, Gm16201, Gm45416, Igf2, Insr, 3930402G23Rik, Mcph1, Vps36, Mrps31, Gm45412, Kcnu1, Brf2, Rbpms, Gm35520, Fgl1,
Lrp2bp, Irf2, Tenm3, Apela, Gm45886, Nat2, Ints10, Gdf15, Mir7240, Zfp617, Rnaseh2a, Prdx2, N4bp1, ENSMUSG00000098434, Aktip, Mon1b, Nudt7, Dynlrb2, ENSMUSG00000110459, Mbtps1, 6430548M08Rik, Mir7687, 1700016A09Rik, Gm31718, Gm10720,
Gm10719, Gm10717, Mir101c, Alkbh8, Fam76b, ENSMUSG00000111097, Smco4, Ilf3, Nfrkb, Msantd2, Vwa5a, Sidt2, Tex12, Rdx, Ubl7, Pml, Rps11-ps1, Arih1, ENSMUSG00000086399, Myo1e, Gm34829, Myo6, Ttk, ENSMUSG00000095772, 9430037G07Rik,
Ppp2r3a, Col6a6, Dcaf1, Mst1, Rnf123, Tmem89, Map4, Gm42763, Lrrfip2, Cmc1, Gm17399, Gm47121, Abhd5, Ebp, Gm14493, Kdm6a, Zfp182, Gm14549, Fmr1, ENSMUSG00000098736, Mecp2, Rbm41, Phf8, Ribc1, Smc1a,
Mid1, Gm6101, Rp1, Tcea1, Terf1, Eloc, D030040B21Rik, Mir30a, Smap1, Gm10222, Gm28439, Gm28438, Ptpn18, Unc50, Coa5, Rnf149, Il1r2, Gm16894, Gm28140, 4930521E06Rik, Gm8357, Stat1, Mfsd6, Inpp1, Ormdl1,
Pms1, Gm28778, Sf3b1, Gm29017, Nop58, Ino80d, Ino80dos, Gm24788, Map2, Acadl, Ikzf2, ENSMUSG00000099707, ENSMUSG00000094050, ENSMUSG00000093843, Xrcc5, Arpc2, Gpbar1, Ctdsp1, Gm37262, ENSMUSG00000100744, Mir6353, Trip12, Fbxo36, Eif4e2, Hjurp,
Sh3bp4, Agap1, Gm19085, Hdac4, Gm28086, Gin1, Ppip5k2, Pam, ENSMUSG00000082431, ENSMUSG00000100457, Cdh7, ENSMUSG00000101179, Ptpn4, Slc35f5, ENSMUSG00000101015, Nckap5, Mgat5, Rassf5, Rnpep, Timm17a, Platr23, ENSMUSG00000097113, Zbtb41, Aspm, Rgs2,
Pla2g4a, ENSMUSG00000096851, Swt1, Trmt1l, ENSMUSG00000100357, Gm29529, Glul, Fam20b, Rc3h1, Pigc, Gm38304, 2810442N19Rik, Vamp4, Nme7, Blzf1, Adcy10, Tada1, Uck2, ENSMUSG00000102909, Aldh9a1, Pbx1, Hsd17b7, 3110045C21Rik, Nos1ap, Mpz,
Sdhc, Tomm40l, Ppox, Pfdn2, Nit1, Dcaf8, Tagln2, Crp, Gm36992, Adss2, Tfb2m, Cnst, Cdc42bpa, Disp1, Taf1a, Lyplal1, Gm37272, Spata17, Prox1, Prox1os, Angel2, Gm37432, Lpgat1, ENSMUSG00000103653, Gm15867,
Lamb3, Plxna2, Aig1, Pex7, ENSMUSG00000111447, ENSMUSG00000092051, Aldh8a1, Mir7663, LOC139637970, Vnn1, Taar1, Smlr1, Gm29571, Arhgap18, Sult3a1, Tube1, Fam229b, Gm31992, Rpf2, Wasf1, Cdc40, Smpd2, Ppil6, ENSMUSG00000090708, Gm47580,
Pkib, Smpdl3a, Duxf3, Gcc2, Ddit4, Prf1, Lrrc20, Ppa1, Ddx21, Gm47257, Hnrnph3, Pbld2, Herc4, ENSMUSG00000045391, Reep3, Jmjd1c, Egr2, Cabcoco1, Rhobtb1, A930033H14Rik, Mrln, ENSMUSG00000052426, Gucd1, Gstt2, Zfp280b,
Krtap10-20, Fgf22, ENSMUSG00000111897, Abca7, Stk11, Fam174c, Rexo1, Map2k2, Pias4, Eef2, Tektip1, Smim44, Gm10778, Zfp873, Gm4924, Mterf2, ENSMUSG00000092686, Mir1931, Snrpf, 4933408J17Rik, Fgd6, Plxnc1, Gm48882, Ube2n, Gm33543,
Gm34574, ENSMUSG00000111923, Cep290, Pawr, Zdhhc17, Atxn7l3b, ENSMUSG00000097185, Thap2, Tspan8, Gm48903, Dyrk2, Helb, Gm35865, Slc16a7, Ctdsp2, Gm23819, ENSMUSG00000040195, ENSMUSG00000087163, Rdh1, Rdh16f1, Rdh9, Rps26, Mmp19, Pik3ip1, Gm12592,
Purb, Gm11992, Sun3, Fbxo48, Eldr, Pno1, Dnaaf10, Meis1, Rab1a, Peli1, Vps54, Wdpcp, Mdh1, Ehbp1, B3gnt2, Rel, Ppp4r3b, Rps27a, Clhc1, Asb3, Bod1, Zfp62, Canx, Cby3, Rufy1,
Zfp354b, Leap2, Rad50, Mir7671, Slc22a4, Mfap3, Fam114a2, Irgm2, Sh3bp5l, Trim11, 2310058D17Rik, Flcn, Alkbh5, Shmt1, Aldh3a2, Gm45605, Ulk2, ENSMUSG00000077457, ENSMUSG00000085762, Elac2, Adprm, Sco1, Sat2, Chrnb1, Ctdnep1,
Elp5, ENSMUSG00000105100, Arrb2, Pld2, Mink1, Slc25a11, Rnf167, Spag7, Derl2, Gm23226, Med31, 4930563E22Rik, Ctns, Shpk, Aspa, Hic1, Rpa1, Smyd4, Prpf8, Inpp5k, Vps53, Myo18a, Pipox, Dhrs13, Dhrs13os,
Gm3948, Spag5, ENSMUSG00000084969, Tefm, Tmem98, Taf15, Ccl9, Rnft1, Ypel2, ENSMUSG00000098925, ENSMUSG00000105115, Supt4a, Coil, Nme1, Nme1-nme2, Ankrd40, Mrpl27, Eme1, Atp5mc1, Gm11532, Arhgap23, Epop, Grb7, Gm22059, Med24,
Top2a, Odad4, Dhx58, Atp6v0a1, ENSMUSG00000092762, Vps25, Gpatch8, Hexim1, ENSMUSG00000086222, Tlk2, ENSMUSG00000099681, Gm22711, ENSMUSG00000105884, Cep95, Ddx5, Kpna2, Pitpnc1, Apoh, Axin2, Arsg, Wipi1, Abca6, Cpsf4l, Myo15b, Erln,
Acox1, Ten1, ENSMUSG00000064588, St6galnac2, Septin9, Afmid, Tk1, Socs3, Gm11737, Ccdc40, Tbc1d16, Mcrip1, Pcyt2, Sectm1b, Rab40b, Mfsd2b, Ubxn2a, Atad2b, Ttc32, Rdh14, 4921511I17Rik, ENSMUSG00000097627, Trib2, ENSMUSG00000097580, Gm48558,
Rock2, Id2, ENSMUSG00000113669, Gm47713, ENSMUSG00000113616, Trappc12, Pik3cg, Hdac9, Ifrd1, Gm47374, Stxbp6, Dtd2, Arhgap5, ENSMUSG00000064663, ENSMUSG00000064489, Eapp, ENSMUSG00000096214, Mipol1, Gm22973, Mia2, Klhdc1, ENSMUSG00000099250, ENSMUSG00000105145, ENSMUSG00000105398, Sos2,
L2hgdh, Dmac2l, Pygl, F730035M05Rik, Gm47555, Dhrs7l, Dhrs7, Trmt5, Slc38a6, Fut8, ENSMUSG00000112150, Atp6v1d, Eif2s1, Psen1, Gm47748, Acot1, Pnma1, ENSMUSG00000113776, Zc2hc1c, Tgfb3, Gm48008, Snw1, Nrxn3, Zc3h14, Efcab11,
Tdp1, Nrde2, Gm48585, Trip11, ENSMUSG00000093579, Ddx24, Serpina1a, Gskip, Gm3379, Tmem179, Pacs2, Tex22, Crip1, Zfp386, ENSMUSG00000113543, Ero1b, Lyst, Sugct, Mplkip, Stard3nl, Gm42683, Sfrp4, H3c11, ENSMUSG00000113440, H2ac8,
ENSMUSG00000104771, H2bc8, H4c3, H1f1, Slc17a3, BC005537, Acot13, Tdp2, E2f3, Gm8231, Gm47711, ENSMUSG00000114732, Bmp6, Gm47348, Rps17-ps1, Gm22157, Mcur1, 5033430I15Rik, Atxn1, Fam8a1, ENSMUSG00000097375, ENSMUSG00000113888, Auh, Lman2, Smad5,
ENSMUSG00000098328, ENSMUSG00000098614, ENSMUSG00000098732, Rpl13-ps2, Gas1, Gm48488, ENSMUSG00000114452, Dapk1, Zfp367, Gm47513, Slc71a2, Rsl1, Sdha, Ccdc127, Cast, Rhobtb3, ENSMUSG00000114554, Lysmd3, Gm17750, Tmem167, Xrcc4, Atg10, Ssbp2, Acot12, 4833422C13Rik,
Fam151b, Cmya5, Gm32351, Tbca, ENSMUSG00000100475, Poc5, ENSMUSG00000113379, ENSMUSG00000114425, Gm5086, ENSMUSG00000114689, Tnpo1, Gm35215, Gm24261, Gm54655, Nln, Sgtb, Adamts6, Il6st, Arl15, Mocs2, Emb, Gm17509, Nim1k, ENSMUSG00000114369, Kctd6,
ENSMUSG00000089785, Cep15, Gm48163, Gm48312, Gm26660, Actr8, Nek4, Capn7, Hacl1, Btd, Gm49387, Glud1, Shld2, Gm17110, Gm49024, Ccser2, Gnpnat1, ENSMUSG00000115828, Samd4, Tlr11, Zfp219, Or5au1, Tox4, Rab2b, Prmt5,
Pabpn1, Pck2, Emc9, Khnyn, Sdr39u1, Cpap, Cryl1, Zdhhc20, ENSMUSG00000101797, Fam124a, Bnip3l, ENSMUSG00000098365, Gm20667, Sucla2, Lcp1, Cpb2, Tpt1, Gm4285, Tsc22d1, Vwa8, Slitrk5, Gm27198, ENSMUSG00000090674, Rimoc1, Gm2093,
Card6, Rictor, Nipbl, Nadk2, Gm48996, Myo10, Mir7212, Dap, Sdc2, Gm49091, Rida, Pop1, ENSMUSG00000115829, Gm49282, Ncald, Gm49077, 4930548G14Rik, ENSMUSG00000095792, Zhx2, Ntaq1, Fbxo32, Gm15943, Tyw2, Myc, Cyrib,
Gm5217, Gm17189, Zfp707, Plec, Parp10, ENSMUSG00000116145, Zftraf1, Tst, ENSMUSG00000092494, Maff, Rpl3, ENSMUSG00000105167, Mief1, Atf4, Tnrc6b, Gm49512, St13, Xpnpep3, Aco2, Phf5a, Pmm1, Pheta2, Gm49419, Mcat, Pnpla3,
Mir6392, Lncppara, Trmu, Gm49548, Selenoo, Slc38a2, Gm38144, Rapgef3, Gm34152, Lmbr1l, Dnajc22, Bcdin3d, Gm16537, Cox14, ENSMUSG00000100084, 1110013H19Rik, Krt80, Zfp740, Sp1, Prr13, Gm10337, Gm4544, Adcy9, Vasn, Nmral1,
Atf7ip2, Snn, Ercc4, Bfar, Pphln1-ps1, Fgd4, Txnrd2, Cdc45, Ufd1, Hira, Mrpl40, Ehhadh, Map3k13, Gm49607, Igf2bp2, Gm15651, Hrg, St6gal1, BC106179, Rtp4, Gm49518, ENSMUSG00000089705, Tmem44, ENSMUSG00000116570, ENSMUSG00000116793,
Rnf168, Fyttd1, Heg1, Gm15829, Umps, Ccdc14, E130310I04Rik, ENSMUSG00000116840, Slc49a4, Hspbap1, Parp9, Dtx3l, Eaf2, Golgb1, Gm49599, Ndufb4, Popdc2, Pla1a, Spice1, Cblb, Cep97, ENSMUSG00000102101, Senp7, Cadm2, Usp16,
Cct8, B130034C11Rik, Gart, Cryzl1, Rcan1, Cbr1, Dop1b, Hlcs, ENSMUSG00000085329, Scaf8, Gm21926, Gm41517, Dynlt1b, Mpc1, 4930506C21Rik, 6530411M01Rik, Slc22a1, ENSMUSG00000116718, Prdm9, Zfp960, Lnpep, Gm7805, Zfp944, Zfp758, Zfp945,
Zfp40, 6330415G19Rik, Elob, Tbc1d24, Tbl3, Msrb1, Cramp1, Ift140, Percc1, 4930541O19Rik, Gm50312, Rhot2, Gm49773, Snrpc, Mapk14, Kctd20, Stk38, BC004004, Gm50244, Ndufv3, Gm26549, ENSMUSG00000092512, Brd2, H2-Ab1, C2,
Gm20547, Hspa1b, Apom, Prrc2a, Gm17705, Dhx16, Rnf39, Cenpq, Mmut, Cd2ap, Slc25a27, Cyp39a1, Rcan2, Cdc5l, B230354K17Rik, Mir6976, Pex39, Taf8, Gm25201, Gm45330, Sgo1, Lrg1, Ticam1, Plin3, Dus3l,
Nudt12os, Nudt12, Tmem232, Dlgap1, Gm18738, Wdr43, Ypel5, Strn, Cebpz, Ndufaf7, Galm, Srsf7, Ttc39d, ENSMUSG00000117375, Thumpd2, Abcg8, Abcg5, Ppm1b, ENSMUSG00000117414, Crem, Colec12, Riok3, Npc1, Aqp4, Cdh2,
Gm23207, Zfp397, Ammecr1l, Gm16344, Stard4, Srp19, Cdc25c, ENSMUSG00000097755, Ctnna1, Paip2, Gm50163, Gm41693, ENSMUSG00000118358, Dcp2, Cdo1, Snx24, Iigp1, Synpo, Apcdd1, Gm50128, ENSMUSG00000118017, Mir122, Alpk2, Mppe1, Smad4,
Pias2, Hsbp1l1, Atp9b, Gm50350, Tshz1, Cyb5a, Ctsf, Mrpl11, Brms1, Mus81, ENSMUSG00000117966, Gm37376, Mark2, Plaat3, Tmem223, ENSMUSG00000118261, Ubxn1, Incenp, ENSMUSG00000118100, Fen1, Tmem258, ENSMUSG00000101264, ENSMUSG00000117699, Cemip2, Tjp2
